Structure: EF1
Species: Caenorhabditis elegans
Database: Alliance of Genome Resources curated wild-type expression
Description: Male specific neuron, large cell body in preanal ganglion, synaptic inputs from ray neurons, class one.
Identifier: WBbt:0007838
Parent terms: is a EF neuron

Genes expressed here (4):
- unc-46 (Lysosome-associated membrane glycoprotein 5): (Nematoda Life Stage, in situ reporter) PMID:27740909
- snf-11 (Transporter): (Nematoda Life Stage, in situ reporter) PMID:27740909
- unc-47 (Vesicular GABA transporter): (Nematoda Life Stage, in situ reporter) PMID:27740909
- unc-25 (Glutamate decarboxylase;Glutamate decarboxylase 1): (Nematoda Life Stage, expression assay) PMID:27740909
